GO term: growth hormone-releasing hormone receptor binding
Species: Bos taurus
Database: Gene Ontology annotations
Description: Binding to a growth hormone-releasing hormone receptor.
Identifier: GO:0031770
Parent terms: is a neuropeptide receptor binding
Aspect: molecular function
Evidence codes: IBA biological aspect of ancestor; IEA electronic annotation

Genes annotated directly (1):
- GHRH (growth hormone releasing hormone): enables, IEA; IBA
